Organism: Homo sapiens
Source: Enrichr library Transcription Factor PPIs
Set type: proteins that physically interact with the named protein or belong to its complex

Genes (45):
ABHD6, CBX2, CBX4, CBX6, CBX7, CBX8, CCND2, CD247, CTNNAL1, E2F6, EGF, ELAVL1, EMD, GJB5, HIF1A, HOXC9, HSF1, HSF2, LMNA, LMNB1, PCBP1, PHC1, PHC2, PHC3, RANGAP1,
RBCK1, RING1, RNF2, RYBP, SCMH1, SCML1, SLC11A1, SPATA24, SPDEF, TMPO, UBC, UBE2E2, UBE2I, UBE2Q2, UBE2T, UBE2U, USP11, USP7, VHL, YAF2

Gene list: PCGF2
